# rDNA heterochromatin formation

Organism: Rattus norvegicus
Source: Gene Ontology annotations
Aspect: biological process
Evidence codes: IBA biological aspect of ancestor; IEA electronic annotation; ISO sequence orthology; ISS sequence or structural similarity

The formation of heterochromatin at ribosomal DNA, characterized by the modified histone H3K9me3.

Genes annotated directly (8):
- Ubtf (upstream binding transcription factor): acts upstream of or within, ISO
- Smarca5 (SNF2 related chromatin remodeling ATPase 5): involved in, IEA; ISO
- Sirt1 (sirtuin 1): involved in, ISO
- Baz2a (bromodomain adjacent to zinc finger domain, 2A): acts upstream of or within, ISO | involved in, ISO
- Suv39h1 (SUV39H1 histone lysine methyltransferase): involved in, ISO
- Bend3 (BEN domain containing 3): involved in, IEA; IBA; ISO
- Sirt2 (sirtuin 2): involved in, IBA
- Rrp8 (ribosomal RNA processing 8): involved in, ISS; IBA; ISO

Identifier: GO:0000183
Synonyms: rDNA heterochromatin assembly
Parent terms: is a facultative heterochromatin formation; part of nucleolar chromatin organization
